GO term: trophectodermal cell proliferation
Species: Sus scrofa
Database: Gene Ontology annotations
Description: The proliferation of cells in the trophectoderm.
Identifier: GO:0001834
Synonyms: trophectoderm cell proliferation
Parent terms: is a cell population proliferation; part of blastocyst growth
Aspect: biological process
Evidence codes: IEA electronic annotation

Genes annotated directly (1):
- ZPR1 (ZPR1 zinc finger): involved in, IEA
